# PPP2R5B

Organism: Homo sapiens
Source: miEAA, NPInter mature

microRNAs (14):
hsa-miR-1207-3p hsa-miR-1289 hsa-miR-184 hsa-miR-2276-3p hsa-miR-296-3p hsa-miR-3128 hsa-miR-3154 hsa-miR-320e hsa-miR-326 hsa-miR-330-3p hsa-miR-331-3p hsa-miR-361-3p hsa-miR-4270 hsa-miR-762
